BTAF1 (B-TFIID TATA-box binding protein associated factor 1)
Homo sapiens, TFLink, small- and large-scale evidence

Targets (2):
DR1, TBP
